glucagon-like peptide 1 receptor activity
Sus scrofa, Gene Ontology annotations

Combining with glucagon-like peptide 1 and transmitting the signal across the membrane by activating an associated G-protein.

Identifier: GO:0044508
Parent terms: is a G protein-coupled peptide receptor activity
Aspect: molecular function
Evidence codes: IBA biological aspect of ancestor; IEA electronic annotation

Genes annotated directly (1):
- GLP1R (glucagon like peptide 1 receptor): enables, IBA; IEA
